protein depolymerization
Gallus gallus, Gene Ontology annotations

The process in which protein polymers, compounds composed of a large number of component monomers, are broken down. Depolymerization occurs by the successive removal of monomers from an existing poly- or oligomeric protein.

Identifier: GO:0051261
Synonyms: protein polymer breakdown; protein polymer catabolic process; protein polymer catabolism; protein polymer degradation
Parent terms: is a protein-containing complex disassembly
Child terms with annotated genes: microtubule depolymerization (13); actin filament depolymerization (8)
Aspect: biological process
Evidence codes: IEA electronic annotation

Genes annotated directly (1):
- VPS4B (vacuolar protein sorting 4 homolog B): involved in, IEA

Further genes annotated to more specific terms (21):
- GSN (gelsolin)
- KIF2B (kinesin family member 2B)
- DSTN (destrin, actin depolymerizing factor)
- CCSAP (centriole, cilia and spindle associated protein)
- KIF18A (kinesin family member 18A)
- NCKAP5 (NCK associated protein 5)
- KIF18B (kinesin family member 18B)
- A0A8V0ZR02
- MICAL3 (microtubule associated monooxygenase, calponin and LIM domain containing 3)
- TWF2 (twinfilin actin binding protein 2)
- STMN1 (stathmin 1)
- STMN2 (stathmin 2)
- STMN3 (stathmin 3)
- KIF24 (kinesin family member 24)
- WDR1 (WD repeat domain 1)
- VIL1 (villin 1)
- KATNB1 (katanin regulatory subunit B1)
- KIF19 (kinesin family member 19)
- STMN4 (stathmin 4)
- CFL2 (cofilin 2)
- MICAL2 (microtubule associated monooxygenase, calponin and LIM domain containing 2)
